Curated Gene Ontology annotations of one organism
Evidence codes: EXP inferred from experiment

extracellular region (cellular component, GO:0005576)
- P31986 (Disintegrin lutosin): located in, EXP PMID:8419314
- C0HK05 (Basic phospholipase A2 ColTx-1): located in, EXP PMID:26996495

A2-type glycerophospholipase activity (molecular function, GO:0004623)
- C0HK05: enables, EXP PMID:26996495

Organism: Crotalus lutosus
